Organism: Homo sapiens
Source: Harmonizome dataset TargetScan Predicted Nonconserved microRNA Targets
Set type: microRNA
Association: target gene-microRNA associations predicted using nonconserved miRNA seed sequences
Measurement: association by computational motif search

Genes (389):
PHKB, CTAGE9, PRDX4, ST7L, MRS2, CD96, RHOXF2, CCL5, CCDC89, CTAGE4, C8orf88, LANCL1, YES1, HDAC8, THAP5, RHOXF2B, REEP5, ZNF354B, LRCH1, ZNF540, CFH, WDR47, ZDHHC13, BZW1, UPP2,
TPM1, CCK, RARB, DNAJC12, CLASP2, PHTF2, CLCN6, INTS2, PPBP, ZNF506, STIL, VPS54, ZNF253, WWC2, AGMAT, KRTAP13-1, PGK2, SEPTIN14, TBC1D2, SRP72, ZNF90, FYRD1, B3GNT5, KCNJ16, ZNF493,
MYO1B, COPS8, ZNF257, MARCHF6, RPS6KA6, PHF20L1, SMC5, HSPA1A, KRTAP1-5, TET2, NOX4, MYORG, TARP, TMEM100, IFIT3, PRMT3, ZNF662, ZNF331, NEB, ZNF649, CNTF, PSMF1, FMNL3, POFUT2, DOCK8-AS1,
RIGI, TPD52, TRIM5, DCN, SIX4, CCDC117, TRIT1, CYP3A43, FAABTP, ATP9B, BHLHE41, ZNF37A, TBX18, SH2D1B, C3orf38, ZNF652, CLDN11, BSG, TGIF1, PLSCR4, CASP7, PMAIP1, SLC11A1, PRR9, CCN4,
TOR1A, GINS1, ARPC5, CEMIP, MYO1H, ZNF841, CYP27B1, SIKE1, UMPS, RGPD1, TMX1, CASR, BRK1, FBXO4, CPPED1, TIMM17B, PHC1, IBA57, AMPH, TCF20, CCDC170, ERLEC1, PBLD, ZNF275, RHOBTB3,
HIP1, IQGAP1, C7orf57, ATP10B, ZNF676, FANCM, FOXR2, FNBP4, DOCK1, KLHL4, CTDP1, WDR89, ANKRD28, SLC6A15, CNDP2, ZFAND5, PID1, DIS3L, LRRC18, IQGAP3, TRMT1L, ZNF142, KRT80, PTPRA, ITCH,
BAAT, RBM11, DPY19L2, KCNJ14, ARFGAP3, MAB21L4, MS4A1, OR9Q1, ZNF32, USP32, ZC3H12B, MTA2, PUM1, PLA2G4D, TEAD1, SYNPR, DCAF8L1, ARL10, ARSB, BCO1, ARHGEF40, RAB29, CREBL2, STK3, MAGEE1,
DIRC1, SPIN4, HMBOX1, PRKN, JRK, DTHD1, RALGPS2, SYNJ2, INPPL1, RNF26, SPCS1, ZNF552, FBXO3, ZNF117, OPALIN, RPL27A, TIMELESS, UPK1B, C9orf72, SLC1A1, MARK1, TRIM37, RUNDC3B, SLC25A27, NXPE4,
PTPRE, WDR76, MSANTD4, PCLO, ZC3H8, CRY1, NPAS3, RAB8B, LHCGR, PSMB11, RACGAP1, JAG1, GCFC2, CRACD, PLEKHM3, TMEM18, PI15, IRAK4, ZDHHC2, TP53RK, CCDC42, MAGEA8, RPF1, GRHL1, USP6,
ARID3A, FMO2, SRSF6, GIMAP6, ZNF136, BCLAF1, GATAD1, ERLIN1, CPM, BRCA2, ANGPTL2, TRIM9, SH3BGR, MMRN2, RHOA, PPP4R1, CPLX4, TSPYL1, ATP6V1C2, ARL17A, ZNF626, KRT6B, RIC8B, CDKN2AIP, WDR7,
PABIR3, AEBP2, WAS, KCTD3, SESN3, FRY, CCR9, PAQR5, ARL13B, RFX7, TRAK2, CCDC50, TXNRD3, PGK1, TCF24, TBC1D20, AOC3, IGFL1, PHYHIPL, LNPK, FAM185A, PDZD2, TTC39A, UBN1, ACTC1,
TTPA, SDCBP, LY75, CDKN3, GOLM1, GPX6, LARP6, PSMC6, ZNF276, FTCD, CPSF2, RHEX, IGFBP5, CKAP4, ZBTB41, PPP1R18, MORC1, PCSK6, TMEM185B, ZNF860, PLEKHA8, ASXL2, TECPR2, SPOPL, SETD2,
LIN7C, CDCA5, METTL9, LDB3, ZNF761, RNF135, DLC1, TMT1A, HMGXB3, RECQL5, EIF1AY, MRPS14, SNRNP27, PRKCI, GMFB, LOC100533997, MAGEA5P, ZNF880, CADPS2, CSE1L, RPL34, TMEM209, MPHOSPH6, PRXL2B, USP48,
PIP5K1B, SLC66A3, SPIN1, VGLL2, RAC1, KIR2DL4, WNT3, ZNF705D, PLP1, RPGRIP1L, CTSB, SHC3, KCNC3, RABL3, WDFY4, CFAP61, ELF2, RAB31, ZNF417, ARPIN-AP3S2, GIPC2, COL9A1, KDM2A, DUS2, PRAMEF1,
PRAMEF2, AP3S2, ADH5, SH3YL1, FAM216B, SVIL, ACKR3, TUBD1, ACTBL2, TNFAIP8, GART, ERICH1, FHL1, RNF8, B3GALT2, IQCH, EML4, BCCIP, PDLIM1, GAGE1, CEP290, SYT14, IBTK, ZNF765, LOC400736,
PRAMEF14, ZNRF2, ABCG2, BCAP29, ZNF385B, APOL6, KCNH8, TTC33, SLC19A3, SLC1A5, PPIP5K1, CD276, TRIM36, CD53

Gene set: hsa-miR-146a
Link: http://www.targetscan.org/cgi-bin/targetscan/vert_70/targetscan.cgi?mirg=hsa-miR-146a
